Organism: Macaca mulatta
Source: Gene Ontology annotations
Aspect: biological process
Evidence codes: IEA electronic annotation

Genes annotated directly (1):
- GATA3 (GATA binding protein 3): involved in, IEA

GO term: regulation of cellular response to X-ray
Any process that modulates the frequency, rate or extent of cellular response to X-ray.
Identifier: GO:2000683
Synonyms: regulation of cellular response to X-ray radiation stimulus
Parent terms: is a regulation of response to stimulus; is a regulation of cellular process
Regulates: regulates cellular response to X-ray
